# TG(15:0/18:3(6Z,9Z,12Z)/18:3(9Z,12Z,15Z))

Organism: Homo sapiens
Source: Harmonizome dataset HMDB Metabolites of Enzymes
Set type: metabolite
Association: protein-metabolite associations by manual literature curation
Measurement: association by literature curation

Genes (34):
APOA1 APOA4 APOA5 APOB APOC3 APOE CD36 CEL CES1 CETP CPT1A CPT1B CPT2 DGAT1 DGAT2 LIPA LIPC LIPE LIPF LIPG LPL MGLL MOGAT1 MOGAT2 MOGAT3
MTTP P4HB PLB1 PNLIP PNLIPRP1 PNLIPRP2 PNPLA3 PNPLA4 SLC27A1

Link: http://www.hmdb.ca/metabolites/HMDB43446
